# free sialic acid storage disease

Organism: Homo sapiens
Source: GenCC gene-disease validity submissions

Genes (1):
- SLC17A5 (solute carrier family 17 member 5): definitive (autosomal recessive, ClinGen) PMID:2010546 PMID:10581036; definitive (autosomal recessive, Natera)

Identifier: MONDO:0019366
